proton motive force-driven ATP synthesis
Homo sapiens, Harmonizome dataset GO Biological Process Annotations 2025

Link: http://amigo.geneontology.org/amigo/term/GO:0015986
Set type: biological process
Association: gene-biological process associations from curated gene annotations
Measurement: association by literature curation

Genes (60):
ATP5F1A ATP5F1B ATP5F1C ATP5F1D ATP5F1E ATP5MC1 ATP5MC2 ATP5MC3 ATP5ME ATP5MF ATP5MG ATP5MGL ATP5MJ ATP5MK ATP5PB ATP5PD ATP5PF ATP5PO NDUFA1 NDUFA10 NDUFA11 NDUFA12 NDUFA13 NDUFA2 NDUFA3
NDUFA5 NDUFA6 NDUFA7 NDUFA8 NDUFA9 NDUFAB1 NDUFB1 NDUFB10 NDUFB11 NDUFB2 NDUFB3 NDUFB4 NDUFB5 NDUFB6 NDUFB7 NDUFB8 NDUFB9 NDUFC1 NDUFC2 NDUFS1 NDUFS2 NDUFS3 NDUFS4 NDUFS5 NDUFS6
NDUFS7 NDUFS8 NDUFV1 NDUFV2 NDUFV3 SDHA SDHB SDHC SDHD VPS9D1
